# Natural killer cell, Malignant pleural effusion

Organism: Homo sapiens
Source: CellMarker 2.0
Tissue: Malignant pleural effusion
Condition: normal

Marker genes (4):
- GNLY (granulysin): experiment (PMID 34795282)
- NCR1 (natural cytotoxicity triggering receptor 1): experiment (PMID 34795282)
- NKG7 (natural killer cell granule protein 7): experiment (PMID 34795282)
- KLRD1 (killer cell lectin like receptor D1): experiment (PMID 34795282)

Cell Ontology: CL:0000623
Papers: Single-cell analysis of diverse immune phenotypes in malignant pleural effusion. Nature communications 2021 (PMID 34795282)
